Phenotype: vertebra 8
Species: Danio rerio
Database: ZFIN single-gene phenotypes, by affected structure or process
Description: Vertebra that is posteriorly adjacent to vertebra 7.
Identifier: ZFA:0005350
Parent terms: is a non-Weberian precaudal vertebra
Aspect: zebrafish anatomy

Genes whose perturbation gives this phenotype (2):
- efemp1 (EGF-like fibulin extracellular matrix protein 1): (bone tissue protruding) efemp1<ulg074/ulg074> (AB) ZDB-PUB-240111-10
- gja1b (gap junction protein alpha 1b): (decreased length) gja1b<tl28d/+> ZDB-PUB-160430-1
